Organism: Mus musculus
Source: miEAA, GO Annotations indirect mature

microRNAs (14):
mmu-miR-1195 mmu-miR-1199-5p mmu-miR-124-3p mmu-miR-298-5p mmu-miR-3089-5p mmu-miR-34b-5p mmu-miR-365-3p mmu-miR-490-3p mmu-miR-5135 mmu-miR-669d-5p mmu-miR-671-5p mmu-miR-709 mmu-miR-9-3p mmu-miR-9-5p

microRNA set: voltage-gated potassium channel activity involved in ventricular cardiac muscle cell action potential repolarization (GO:1902282)
